Gene set: EPI-1550-1 (SRC)
Species: Homo sapiens
Database: Harmonizome dataset NURSA Protein Complexes
Set type: protein complex
Association: protein-protein complex associations by identification of protein in complex recovered using IP-MS
Measurement: protein complex by immuno-precipitation followed by mass spectrometry

Genes (153):
TTI1, SAR1B, TRUB1, EIF3E, TLN1, AHSA1, LARS1, HSPA6, EEF1G, IQGAP1, NDRG1, PDCD4, EEF1A1, ATP5F1A, ARFIP1, VCL, XPO5, MAP2K2, HAS1, OXSR1, FASN, DNAJA1, HNRNPK, DIAPH1, KIF11,
ETF1, GAPVD1, DHX9, ARHGAP1, PSME3, NIBAN2, ARL1, IPO9, KPNB1, RUVBL2, MYH9, DNAJA2, RNH1, ARF4, PDCD6, CNOT1, EIF4A3, MAGED2, DYNC1H1, HSPA1L, DCD, RAB3GAP1, ANXA7, LMNA, HSP90B1,
VIM, LDHA, TRIP13, CCT6A, PCBP2, RBBP4, H2BC3, MYL6, NUDC, TUBB6, ACTR1B, MAP2K1, TUBA4A, ATXN10, TCP1, CCT4, PSMD5, CSE1L, PLIN3, TUBB, UBXN7, LRRC40, EIF3F, CCT3, CTNND1,
IPO4, PDCD6IP, DDX3Y, CLTC, SHC1, FHL3, CCT8, SIL1, PMVK, GCN1, P4HB, TBC1D15, HSPA1A, HSPA5, FBXO31, DDB1, CKAP5, PDXDC1, DDX19B, TTC4, RPA2, COPG2, GCLM, EIF4A1, IPO5,
PHGDH, HSP90AA1, HAT1, HSPB1, HSP90AB1, ACADVL, DCTN2, PCMT1, SPR, EIF3G, IPO8, AHNAK, TUBB2B, FN1, PCBP1, CCT7, ACTB, PRDX6, TUBA1C, RUVBL1, XPO1, CCT5, PTBP3, CCT2, TUBB3,
PFKL, UBA5, NDRG3, TNPO2, TRPM8, CAND1, HDLBP, NDUFC1, RAB10, NPM1, NUP93, HSPA8, TUBG1, ACTG2, H3C13, HUWE1, H2AC12, EIF4G1, UBE2Z, RANGAP1, ACTBL2, EIF4A2, YKT6, WRNIP1, TUBB4B,
COPZ1, RAB3GAP2, PRDX1
